Gene set: Mammary-vascular Associated Smooth Muscle Cell
Species: Homo sapiens
Database: Enrichr library Tabula Sapiens
Set type: marker genes of a cell type
Resource: https://tabula-sapiens-portal.ds.czbiohub.org/

Genes (100):
ACTG1 ADAMTS1 ADIRF AKAP12 B2M C11orf96 CALD1 CDKN1A CEBPD EEF1A1 EIF1 FAU FTH1 FTL GADD45B GAPDH H3-3B HSP90AA1 HSP90AB1 IGFBP7 LDHA MT-ATP6 MT-CO1 MT-CO2 MT-CO3
MT-CYB MT-ND2 MT-ND3 MT-ND4 MT1A MT1X MT2A MYL6 NACA PDK4 PTMA RPL10A RPL11 RPL12 RPL13A RPL14 RPL15 RPL18 RPL18A RPL19 RPL21 RPL23A RPL26 RPL28 RPL29
RPL3 RPL30 RPL32 RPL34 RPL35 RPL35A RPL36 RPL37 RPL37A RPL39 RPL41 RPL5 RPL6 RPL7 RPL7A RPL8 RPL9 RPLP0 RPLP1 RPLP2 RPS11 RPS13 RPS14 RPS15 RPS15A
RPS16 RPS18 RPS19 RPS2 RPS23 RPS24 RPS25 RPS27 RPS27A RPS28 RPS3 RPS3A RPS4X RPS5 RPS6 RPS7 RPS8 RPS9 TAGLN TPM2 TPM4 TPT1 UBA52 VIM YBX3
